# NALOXONE

Organism: Homo sapiens
Source: Enrichr library DGIdb Drug Targets 2024
Set type: protein targets of a drug or compound
Resource: https://dgidb.org/

Genes (11):
- ADCYAP1R1 (ADCYAP receptor type I)
- ANPEP (alanyl aminopeptidase, membrane)
- BDNF (brain derived neurotrophic factor)
- CRH (corticotropin releasing hormone)
- GRP (gastrin releasing peptide)
- NTF3 (neurotrophin 3)
- OPRD1 (opioid receptor delta 1)
- OPRK1 (opioid receptor kappa 1)
- OPRM1 (opioid receptor mu 1)
- PRL (prolactin)
- RARA (retinoic acid receptor alpha)
